# PMC4159113-pbio.1001945.s005.xlsx-Sheet1-ROS-Responsive Genes Pre-Activated In HMLE-Twist Cells ROS1

Organism: Homo sapiens
Source: Enrichr library Rummagene kinases
Set type: gene sets mined from supplementary tables of open-access papers
Resource: https://rummagene.com/

Genes (60):
PSG6, EEIG2, PSG3, PCDH18, ADM, SPSB1, BAMBI, ZNF703, CEACAM7, ZKSCAN7, PSG8, CEACAM1, SRSF3, ARC, JMY, KCNJ2, IP6K3, HEY1, GDF15, EGR1, KLF4, MMP1, CEACAM6, CEACAM5, PNRC1,
HMOX1, EID3, ID2, HOXA5, TBC1D12, DIS3L2, FAM43A, QKI, DUSP1, PSG7, PSG1, GEM, EIF4G2, BHLHE40, PPP1R3C, CCL26, DNAJB4, CCSER2, ARRDC3, PSG4, PLEKHO2, CITED2, ZNF709, ZNF852, PSG9,
CREBRF, EGR2, DDIT3, CXCR4, FNIP1, PI4K2A, CPEB2, INSIG1, ZNF503, MTBP

Study: PMC4159113
